cellular hyperosmotic response
Rattus norvegicus, Gene Ontology annotations

Any process that results in a change in state or activity of a cell (in terms of movement, secretion, enzyme production, gene expression, etc.) as a result of detection of, or exposure to, a hyperosmotic environment, i.e. an environment with a higher concentration of solutes than the organism or cell.

Identifier: GO:0071474
Synonyms: cellular HOG response; cellular hypertonic response; cellular response to hypertonicity
Parent terms: is a hyperosmotic response; is a cellular response to osmotic stress
Child terms with annotated genes: cellular hyperosmotic salinity response (22)
Aspect: biological process
Evidence codes: IBA biological aspect of ancestor; IDA direct assay; IEA electronic annotation; IEP expression pattern; ISO sequence orthology; ISS sequence or structural similarity

Genes annotated directly (16):
- Aqp1 (aquaporin 1): involved in, ISS; ISO
- Arhgef2 (Rho/Rac guanine nucleotide exchange factor 2): involved in, ISO
- Epo (erythropoietin): involved in, IEA; ISO
- Errfi1 (ERBB receptor feedback inhibitor 1): involved in, IEP PMID:10749885
- Mapk10 (mitogen activated protein kinase 10): involved in, IEP PMID:10950813
- Mapk9 (mitogen-activated protein kinase 9): involved in, IEP PMID:10950813
- Ninj1 (ninjurin 1): involved in, ISS; ISO
- Oxsr1 (oxidative stress responsive kinase 1): involved in, IBA; ISO
- Pck1 (phosphoenolpyruvate carboxykinase 1): involved in, IEP PMID:9530152
- Rcsd1 (RCSD domain containing 1): involved in, IEA; ISO
- Slc2a1 (solute carrier family 2 member 1): involved in, IEP PMID:11546675
- Slc6a12 (solute carrier family 6 member 12): involved in, IEP PMID:17022965
- Stk39 (serine threonine kinase 39): involved in, IBA; IEA; ISO
- Wnk1 (WNK lysine deficient protein kinase 1): involved in, IDA PMID:36318922; ISS; ISO
- Wnk3 (WNK lysine deficient protein kinase 3): involved in, IEA; ISO
- Ybx3 (Y box binding protein 3): involved in, ISO

Further genes annotated to more specific terms (21):
Abcb1a, Akr1b1, Akt1, Fbp1, Fxyd2, Mir100, Mir137, Mir204, Mir29b-3, Mir29b1, Mir29b2, Mir30b, Mir451a, Mir7b, Mir9-1, Mir9-2, Mir9-3, Mir99a, Slc12a1, Xrcc5, Xrcc6
